# Hydroflumethiazide

Organism: Homo sapiens
Source: Harmonizome dataset HMDB Metabolites of Enzymes
Set type: metabolite
Association: protein-metabolite associations by manual literature curation
Measurement: association by literature curation

Genes (8):
- CA12 (carbonic anhydrase 12)
- CA4 (carbonic anhydrase 4)
- KCNMA1 (potassium calcium-activated channel subfamily M alpha 1)
- CA2 (carbonic anhydrase 2)
- CA1 (carbonic anhydrase 1)
- CA9 (carbonic anhydrase 9)
- ATP1A1 (ATPase Na+/K+ transporting subunit alpha 1)
- SLC12A1 (solute carrier family 12 member 1)

Link: http://www.hmdb.ca/metabolites/HMDB14912
